ZNF117 (zinc finger protein 117)
Homo sapiens, ChEA3 tissue library, retina

Content: genes co-expressed with the factor in samples of this tissue

Co-expressed genes (300):
TIA1 SENP7 VASH2 ERV3-1 ZNF84 NKTR TTC14 HECTD2 DMTF1 SFPQ PNISR TMTC2 CCDC14 PAX6 TRIM71 FNBP1L PTPRD SESTD1 NSD3 NWD2 ZNF662 TFDP2 CREBZF RNPC3 CCDC39
SORCS1 MARCKS HNRNPDL ADGRL2 TRIM24 KIAA0408 FAM76B NHLRC3 ZNF300 HNRNPH1 PDE7A PGAP1 C2CD5 ZC2HC1A UBXN7 SREK1 ANAPC4 MARCHF6 SOX2 LGR4 PURG SCN3A MAPK8 NAA16 C14orf39
MAP3K7 RBM5 CCDC88A PTPRO CREB1 KLHL7 FUT9 NAALAD2 GRIA2 CLK1 MED28 MYB TNKS SRSF11 GTF2IP1 NCAM1 TMTC4 PCDHB15 DACH1 HP1BP3 STOX2 SOX4 SNRPGP10 SLC25A36 SLC4A8
CNR1 PLEKHA1 TRMT13 LRRN3 DPY19L2 ARGLU1 OGA KIDINS220 MEX3A SULT1C4 ANKRD10 ARHGEF26 ARHGAP21 H3-3A PLXNC1 SEMA6A SF3B1 PTPRZ1 GPM6A CCNT2 CUX2 C8orf44 LRRTM2 BACH2 UHRF2
KLF12 WDR19 PCGF3 POGZ RIMKLB CNOT6 ZNF704 CXXC4 ZFP62 HNRNPA3 PTMA FAM13B CPSF6 MTERF2 TOX POU3F2 ZNF154 KIF5C CGGBP1 WDR48 NREP SPIN1 XPR1 SMARCAD1 RRN3P1
NBPF12 ZNF248 GRIP1 FAM117B UBXN2B STON1 KMT5B E2F5 MOB3B RNF144A BHLHE22 PLPPR1 TRIM45 CEP41 EIF4G2 MSANTD3-TMEFF1 SUPT20H EPHA5 CELF2 TMEM218 AIF1L MAGI1 PGM2L1 GOLGA6L9 RBPJ
GTF2IP4 GTF2I FUBP1 NEK3 NR2C1 CCDC34 RP11-488L18.6 STAG3 RP11-213G2.5 RP3-403A15.5 CASD1 SLC25A27 JAKMIP2 ZNF789 THSD7A STMN1 MSANTD2 SNAPC3 ZIC5 ZNF605 MASP2 MTF2 NR2C2 LHX9 PHTF1
ZNF22 SH3YL1 RGS17 RIPOR2 ZNF711 GLI3 DTX4 MAB21L1 SRGAP3 RNF38 SLITRK5 EPC2 TSTD2 ZKSCAN7 ZBTB10 MYEF2 TMEM169 WASF1 UBR5 ZNF140 HMGB1 ZSCAN9 DCAF16 CRACD ZIC3
RFX3 ILDR2 CCT6A3P PTF1A PBRM1 WSB1 TRIM33 DENND11 PHIP C9orf72 NES ZNF738 RIMS3 MBTD1 MED23 NSUN6 CEP170 TUBE1 ASCL1 RUFY2 DHX36 ADAMTS18 CAMK4 CYP2C8 FZD5
C2orf68 NR2E1 PPIEL SCUBE3 U2SURP STX7 AGAP4 PKIA ZKSCAN1 RP11-480N24.4 CCNA1 ARK2C NEUROG2 RCBTB2 WDR27 RP11-248C1.3 HNRNPU BEND7 LGR5 LUC7L3 GTF2IRD2B PHF20L1 DPY19L2P1 EFCAB7 CSRNP3
MATR3 KALRN FGFBP3 SPAST CDH12P2 KLRA1P GNG2 RP11-266L9.6 FNBP4 PAN3 PCDH19 DPY19L3 AHSA2P ZRANB2 ADGRA3 SPAG17 ZSWIM5 EZH2 ZBTB26 HNRNPK ZIC2 MEIS1 SSBP2 ZMAT1 GREB1
ASXL3 ZC3H13 KLHL23 ZNF528 RP11-293D9.2 ZNF454 CBLB RBM17 TRA2A CPAP KCNMB4 CYP4F25P MLLT10 BCHE IFT80 AP002530.2 ANKRD50 MTERF4 SKIDA1 YPEL1 PRDM10 CCDC112 ZBED5 TRDMT1 AADAT
